Structure: intestinal epithelium
Species: Danio rerio
Database: Alliance of Genome Resources curated wild-type expression
Description: Simple columnar epithelium that lines the intestine, sometimes pseudostratified, with absorptive brush-border cells and mucous goblet cells clearly visible.
Identifier: ZFA:0005124
Synonyms: intestine epithelium; villous epithelium
Parent terms: is a anatomical entity; is a simple columnar epithelium; part of gut epithelium; part of intestinal mucosa
Child terms with annotated genes: intestinal villus (3); intestinal bulb epithelium (9); mid intestine epithelium (5); posterior intestine epithelium (4); intervillus pockets (5); enterocyte (14)
Aspect: zebrafish anatomy

Genes expressed here (56):
- agr1 (anterior gradient 1): (Larval:Day 5, RNA in situ) PMID:25630240
- ahctf1 (AT-hook containing transcription factor 1): (Larval:Day 4, RNA in situ) PMID:19073184
- ahr2 (aryl hydrocarbon receptor 2): (Larval:Day 5, RNA in situ) PMID:12151636
- alpi.1 (alkaline phosphatase, intestinal, tandem duplicate 1): (Larval:Day 5, RNA in situ) PMID:18078689
- angptl4 (angiopoietin like 4): (Larval:Day 4, RNA in situ) PMID:22479192
- ascl1a (achaete-scute family bHLH transcription factor 1a): (Pharyngula:High-pec, RNA in situ) PMID:23353550; (Hatching:Long-pec, RNA in situ) PMID:23353550; 1 more
- axin2 (axin 2 (conductin, axil)): (Larval:Protruding-mouth, RNA in situ) PMID:21103407
- cald1a (caldesmon 1a): (Larval:Day 5, RT-PCR) PMID:22316291
- cdx1b (caudal type homeobox 1 b): (Larval:Day 4, RNA in situ) PMID:19253392; (Larval:Day 4, RNA in situ) PMID:18234726
- chs1 (chitin synthase 1): (Larval:Days 7-13, RNA in situ) PMID:25772447; (Larval:Day 5, RNA in situ) PMID:25772447; 1 more
- cpo (carboxypeptidase O): (Larval:Day 4, RNA in situ) PMID:21921028
- dld (deltaD): (Hatching:Long-pec, RNA in situ) PMID:23353550; (Larval:Protruding-mouth, RNA in situ) PMID:23353550
- dpt (dermatopontin): (Adult, RNA in situ) PMID:23266816
- duox (dual oxidase): (Larval:Day 4, RNA in situ) PMID:21729873
- elp1 (elongator acetyltransferase complex subunit 1): (Larval:Protruding-mouth, immunohistochemistry) PMID:25717236
- fabp2 (fatty acid binding protein 2, intestinal): (Larval:Day 5, RT-PCR) PMID:22316291; (Larval:Protruding-mouth, RNA in situ) PMID:22442707; 6 more
- fabp6 (fatty acid binding protein 6, ileal (gastrotropin)): (Larval:Day 4, RNA in situ) PMID:18492067; (Larval:Day 5, RT-PCR) PMID:22316291
- fanca (FA complementation group A): (Adult, RNA in situ) PMID:19101574
- fbl (fibrillarin rRNA 2'-O-methyltransferase): (Larval:Protruding-mouth, immunohistochemistry) PMID:23357851
- fermt1 (FERM domain containing kindlin 1): (Larval:Protruding-mouth, RNA in situ) PMID:23549420; (Pharyngula:Prim-5, RNA in situ) PMID:23549420
- fgfr4 (fibroblast growth factor receptor 4): (Larval:Day 5, RNA in situ) PMID:23484013; (Adult, RNA in situ) PMID:23484013; 1 more
- foxp4 (forkhead box P4): (Larval:Day 5, RNA in situ) PMID:37452633
- gamt (guanidinoacetate N-methyltransferase): (Adult, RNA in situ) PMID:20409172; (Adult, immunohistochemistry) PMID:20409172
- gars1 (glycyl-tRNA synthetase 1): (Larval:Protruding-mouth, RNA in situ) PMID:27008886
- gata4 (GATA binding protein 4): (Segmentation:20-25 somites, RNA in situ) PMID:17507405; (Pharyngula:Prim-5, RNA in situ) PMID:17507405; 2 more
- gata5 (GATA binding protein 5): (Larval:Day 4, RNA in situ) PMID:9007252
- gata6 (GATA binding protein 6): (Pharyngula:Prim-15, RNA in situ) PMID:17507405; (Pharyngula:Prim-5, RNA in situ) PMID:17507405
- gpia (glucose-6-phosphate isomerase a): (Larval:Protruding-mouth, RNA in situ) PMID:19166981
- mapk7 (mitogen-activated protein kinase 7): (Larval:Day 4, RNA in situ) PMID:37256363
- mgaa (MAX dimerization protein MGA a): (Pharyngula:Prim-5, RNA in situ) PMID:20044811
- myh11a (myosin, heavy chain 11a, smooth muscle): (Larval:Day 5, RT-PCR) PMID:22316291
- nkx2.2a (NK2 homeobox 2a): (Larval:Protruding-mouth, RNA in situ) PMID:18804112
- nrg1 (neuregulin 1): (Adult, RNA in situ) PMID:28190554
- olfm4.2 (olfactomedin 4, tandem duplicate 2): (Adult, RNA in situ) PMID:31985398
- opa3 (outer mitochondrial membrane lipid metabolism regulator OPA3): (Larval:Day 5, RNA in situ) PMID:20627962
- osr2 (odd-skipped related transciption factor 2): (Larval:Day 5, RNA in situ) PMID:37452633
- pparg (peroxisome proliferator-activated receptor gamma): (Larval:Days 14-20, RNA in situ) PMID:19366995
- prdm5 (PR domain containing 5): (Larval:Days 14-20, RNA in situ) PMID:19169355
- prmt1 (protein arginine methyltransferase 1): (Adult, RNA in situ) PMID:20872846; (Larval:Days 14-20, RNA in situ) PMID:20872846
- pth1r (parathyroid hormone 1 receptor): (Adult, RNA in situ) PMID:28148780
- pycard (PYD and CARD domain containing): (Larval:Protruding-mouth, RNA in situ) PMID:28701426
- rnasel1 (ribonuclease like 1): (Adult, RNA in situ) PMID:18852033
- s100a1 (S100 calcium binding protein A1): (Larval:Day 5, RNA in situ) PMID:18275604
- sar1b (secretion associated, Ras related GTPase 1B): (Larval:Day 4, RNA in situ) PMID:25559265
- sec13 (SEC13 homolog, nuclear pore and COPII coat complex component): (Larval:Day 5, immunohistochemistry) PMID:22609279
- sec31a (SEC31 homolog A, COPII coat complex component): (Larval:Day 5, immunohistochemistry) PMID:22609279
- slc6a8 (solute carrier family 6 member 8): (Adult, RNA in situ) PMID:20409172
- sox2 (SRY-box transcription factor 2): (Adult, RNA in situ) PMID:31985398
- sox9b (SRY-box transcription factor 9b): (Adult, RNA in situ) PMID:19101574
- tcf7 (transcription factor 7): (Larval:Day 4, RNA in situ) PMID:19374549; (Larval:Protruding-mouth, RNA in situ) PMID:19374549
- tcf7l1a (transcription factor 7 like 1a): (Larval:Day 4, RNA in situ) PMID:19374549; (Larval:Protruding-mouth, RNA in situ) PMID:19374549
- tcf7l2 (transcription factor 7 like 2): (Larval:Day 4, RNA in situ) PMID:19374549; (Larval:Protruding-mouth, RNA in situ) PMID:19374549
- tjp1a (tight junction protein 1a): (Larval:Day 4, immunohistochemistry) PMID:24224085; (Larval:Protruding-mouth, immunohistochemistry) PMID:24224085; 3 more
- utp25 (UTP25 small subunit processor component): (Larval:Protruding-mouth, immunohistochemistry) PMID:23357851
- vil1 (villin 1): (Larval:Days 7-13, RNA in situ) PMID:29980668; (Larval:Day 5, RT-PCR) PMID:22316291
- vwf (von Willebrand factor): (Larval:Day 4, RNA in situ) PMID:23049555

Further genes annotated to more specific terms (24):
slc3a1 hspa4a stra6l tpte irx1a irx1b slc34a2a amn slc34a2b slc7a9 nod1 cse1l tcnba slc2a2 dab2 aldh8a1 fgfr1a hspa4b fgfr2 tcn2 cubn myca cftr nod2
